Organism: Rattus norvegicus
Source: Alliance of Genome Resources disease annotations
Evidence codes: IEA electronic annotation

Associated genes (1):
- Elovl4 (ELOVL fatty acid elongase 4): implicated via orthology, IEA based on ELOVL4 (Hsa)

Disease: spinocerebellar ataxia 34
An autosomal dominant cerebellar ataxia that is characterized by papulosquamous, ichthyosiform plaques at birth and progressive ataxia, dysarthria, nystagmus and hyporeflexia, has material basis in mutation in the ELOVL4 gene.
Identifier: DOID:0050981
Synonyms: erythrokeratodermia - ataxia; erythrokeratodermia with ataxia; Giroux Barbeau syndrome; spinocerebellar ataxia type 34
Parent terms: is a autosomal dominant cerebellar ataxia; is a Genetic Skin Diseases
